Organism: Mus musculus
Source: DoRothEA
Confidence scale: A (highest, curated) to E (lowest, predicted from motifs or co-expression)

Confidence C, positive mode of regulation (23):
Ankrd28, Arfgef2, Arhgap10, Asap1, Atosa, Bcl2, Bptf, Cdyl2, Helz, Hipk1, Lpp, Med13, Med13l, Nedd4, Oxr1, Pip4k2a, Slc44a1, Syne2, Tlk2, Ubr5, Usp6nl, Vps13b, Zmynd8

Transcription factor: Ncoa3 (nuclear receptor coactivator 3)
